membrane to membrane docking
Gallus gallus, Gene Ontology annotations

The initial attachment of a membrane to a target membrane, mediated by proteins protruding from the two membranes. Docking requires only that the membranes come close enough for the proteins to interact and adhere.

Identifier: GO:0022614
Synonyms: membrane-membrane docking
Parent terms: is a membrane docking
Aspect: biological process
Evidence codes: IEA electronic annotation

Genes annotated directly (2):
- MSN (moesin): involved in, IEA
- EZR (ezrin): involved in, IEA
